# cobalamin transport

Organism: Canis lupus familiaris
Source: Gene Ontology annotations
Aspect: biological process
Evidence codes: IBA biological aspect of ancestor; IEA electronic annotation

The directed movement of cobalamin (vitamin B12), a water-soluble vitamin characterized by possession of a corrin nucleus containing a cobalt atom, into, out of or within a cell, or between cells, by means of some agent such as a transporter or pore.

Genes annotated directly (5):
- CBLIF (cobalamin binding intrinsic factor): involved in, IEA; IBA
- LOC119878488 (transcobalamin-1-like): involved in, IEA; IBA
- CUBN (cubilin): involved in, IEA
- TCN2 (transcobalamin 2): involved in, IEA; IBA
- LOC119869278 (lysosomal cobalamin transporter ABCD4): involved in, IEA

Identifier: GO:0015889
Synonyms: vitamin B12 transport
Parent terms: is a vitamin transport; is a nitrogen compound transport
